Organism: Drosophila melanogaster
Source: Gene Ontology annotations
Aspect: cellular component
Evidence codes: IDA direct assay; ISS sequence or structural similarity

Genes annotated directly (12):
- asl (asterless): located in, IDA PMID:18798690; IDA PMID:18854586; IDA PMID:21694707
- BBS4 (Bardet-Biedl syndrome 4): located in, ISS
- Cep97 (Centrosomal protein 97kDa): located in, IDA PMID:18798690
- cnn (centrosomin): located in, IDA PMID:18798690; IDA PMID:19293139; IDA PMID:21145741; IDA PMID:21694707
- Cp190 (Centrosomal protein 190kD): located in, IDA PMID:21694707
- dila (dilatory): located in, IDA PMID:21750193
- gammaTub23C (gamma-Tubulin at 23C): located in, IDA PMID:18798690
- jub (Ajuba LIM protein): colocalizes with, IDA PMID:21402878
- Nin (Ninein): located in, IDA PMID:27053665
- Rcd6 (Reduction in Cnn dots 6): located in, IDA PMID:18798690
- Sas-4 (Spindle assembly abnormal 4): located in, IDA PMID:21694707
- spd-2 (spindle defective 2): located in, IDA PMID:18798690; IDA PMID:30013109

GO term: pericentriolar material
A network of small fibers that surrounds the centrioles in cells; contains the microtubule nucleating activity of the centrosome.
Identifier: GO:0000242
Parent terms: is a cellular anatomical structure; part of centrosome
